# regionalization

Organism: Bos taurus
Source: Gene Ontology annotations
Aspect: biological process
Evidence codes: IEA electronic annotation

The pattern specification process that results in the subdivision of an axis or axes in space to define an area or volume in which specific patterns of cell differentiation will take place or in which cells interpret a specific environment.

Genes annotated directly (2):
- CER1 (cerberus 1, DAN family BMP antagonist): involved in, IEA
- SMAD2 (SMAD family member 2): involved in, IEA

Further genes annotated to more specific terms (122):
A0A3Q1ME67, A0AAF6ZDH4, ACVR1, ACVRL1, AIDA, ASCL1, BHLHE40, BMP1, BMP4, BMPR1A, C3, CCDC39, CCDC40, CDX2, CDX4, CELSR1, CELSR2, CFAP45, CFAP52, CFAP53, CHRD, CITED2, CNOT3, COBL, CRB2,
DAW1, DLL1, DNAAF1, DNAAF11, DNAAF19, DNAAF4, DNAI1, DSP, DVL1, DVL2, ENG, ENKUR, FBXL15, FGF8, FOXB1, FOXC1, FOXC2, FOXH1, FOXJ1, FZD5, GATA4, GJA1, GREM1, HELT, HES1,
HES2, HES4, HEY1, HEYL, HOXA11, HOXA3, HOXA5, HOXA7, HOXB4, HOXB5, HOXB7, HOXC5, HOXC6, HOXC9, HOXD3, HOXD9, IHH, IRX1, IRX2, IRX3, KRIT1, LEFTY1, LFNG, LRP2, MEF2C,
MEGF8, MESP1, MESP2, MICAL2, NBL1, NEK8, NEUROG1, NKX3-1, NODAL, NOG, NOTCH1, NOTCH2, NPHP3, NRP2, ODAD4, OSR1, OTX2, PIERCE1, PIERCE2, PKD2, PLD6, PLXNA2, PRICKLE1, PTCH1, SEMA3C,
SHH, SIX2, SIX3, SMO, SSBP3, TASOR, TBX18, TBX20, TDRD1, TDRD5, TDRD6, TDRD7, TDRKH, TIFAB, TIGD5, TLL1, TLL2, TMEM107, VANGL2, WNT2B, WNT5A, WNT7B

Identifier: GO:0003002
Parent terms: is a pattern specification process
Child terms with annotated genes: tripartite regional subdivision (11); ventral midline determination (1); anterior/posterior pattern specification (54); dorsal/ventral pattern formation (20); proximal/distal pattern formation (8); specification of animal organ identity (6); spinal cord patterning (3); neural tube patterning (4); midbrain-hindbrain boundary initiation (1); forebrain regionalization (3); telencephalon regionalization (1); segmentation (31); neural plate regionalization (2); left/right pattern formation (44); vertebrate eye-specific patterning (1)
